Gene list: OAW-28
Species: Homo sapiens
Database: Harmonizome dataset Sanger Dependency Map Cancer Cell Line Proteomics
Description: cell line derived from Ovarian Carcinoma Metastasis (Cell Model Passports, SIDM00481)
Link: https://cellmodelpassports.sanger.ac.uk/passports/SIDM00481
Set type: cell line
Association: gene-cell line associations by differential expression of genes across cell lines
Measurement: protein expression by mass spectrometry

Higher abundance (100):
MTX1, MRI1, SDR39U1, NAGA, FUT8, LEMD3, ACADSB, YARS2, DHCR7, SLC25A4, LRPPRC, ERGIC2, DRC11, BCAM, TSPYL1, CDH6, PLD3, MRPL52, PCYOX1, SRPRB, MMAB, BCKDK, TMEM205, FAM8A1, ATPAF1,
DHX30, RBMXL1, SACM1L, LMAN1, MFN1, SLK, TBCE, OPA1, WNT9A, CYP51A1, ACOX1, GIT2, PRIM2, CPT2, PNPT1, ACTR10, SYNE2, SLC8A1, GFM1, ZFYVE1, RNF170, FYTTD1, PAK1, MTR, DHCR24,
MYO1C, TRIP11, MPI, SHMT2, LAMB2, SLC2A1, ADGRL2, SUCLA2, NR4A2, NT5DC1, CCDC134, HM13, TPST1, AKAP6, DHRS4, SLC25A3, TM9SF4, LARS2, TMED10, FASTKD5, KRT16, TMED4, HMGN3, SCCPDH, GLDC,
ZFPL1, CD47, BAZ1A, ALDH6A1, ANKHD1, FADS2, GOLT1B, ATG4A, AK3, POFUT1, CC2D1B, GTPBP8, ABCD3, CPT1A, MTIF2, ERGIC3, ERMP1, RAB5B, HP1BP3, ASB7, NARS2, CNPY2, VDAC3, UBN1, KLC2

Lower abundance (96):
- ABCC3 (ATP binding cassette subfamily C member 3)
- ADISSP (adipose secreted signaling protein)
- AGPAT1 (1-acylglycerol-3-phosphate O-acyltransferase 1)
- ARFGEF2 (ARF guanine nucleotide exchange factor 2)
- CDCA7 (cell division cycle associated 7)
- CLASP1 (cytoplasmic linker associated protein 1)
- COG2 (component of oligomeric golgi complex 2)
- COPS2 (COP9 signalosome subunit 2)
- COPS5 (COP9 signalosome subunit 5)
- CRB2 (crumbs cell polarity complex component 2)
- CSNK1D (casein kinase 1 delta)
- DCTN1 (dynactin subunit 1)
- DCTN4 (dynactin subunit 4)
- DDX20 (DEAD-box helicase 20)
- DNAH5 (dynein axonemal heavy chain 5)
- DNAJC17 (DnaJ heat shock protein family (Hsp40) member C17)
- DNAJC7 (DnaJ heat shock protein family (Hsp40) member C7)
- DUSP23 (dual specificity phosphatase 23)
- EIF2D (eukaryotic translation initiation factor 2D)
- ELP3 (elongator acetyltransferase complex subunit 3)
- FAM114A2 (family with sequence similarity 114 member A2)
- FAM32A (family with sequence similarity 32 member A)
- FLYWCH2 (FLYWCH family member 2)
- G3BP2 (G3BP stress granule assembly factor 2)
- GDI1 (GDP dissociation inhibitor 1)
- GEMIN5 (gem nuclear organelle associated protein 5)
- GEMIN8 (gem nuclear organelle associated protein 8)
- GIT1 (GIT ArfGAP 1)
- GMFB (glia maturation factor beta)
- GMPR2 (guanosine monophosphate reductase 2)
- GSK3B (glycogen synthase kinase 3 beta)
- GSTM3 (glutathione S-transferase mu 3)
- GTF2A2 (general transcription factor IIA subunit 2)
- GTF2F1 (general transcription factor IIF subunit 1)
- HINT1 (histidine triad nucleotide binding protein 1)
- IRGQ (immunity related GTPase Q)
- ITCH (itchy E3 ubiquitin protein ligase)
- KHSRP (KH-type splicing regulatory protein)
- KIF2A (kinesin family member 2A)
- KIF5B (kinesin family member 5B)
- KLRG2 (killer cell lectin like receptor G2)
- LINC00919 (long independently transcribed non-coding RNA 919)
- LOC101926989
- LPCAT4 (lysophosphatidylcholine acyltransferase 4)
- MALT1 (MALT1 paracaspase)
- MAT2A (methionine adenosyltransferase 2A)
- MED22 (mediator complex subunit 22)
- METAP1 (methionyl aminopeptidase 1)
- NACA2 (nascent polypeptide associated complex subunit alpha 2)
- NCKAP1 (NCK associated protein 1)
- NOP53 (NOP53 ribosome biogenesis factor)
- NUF2 (NUF2 component of NDC80 kinetochore complex)
- OXSR1 (oxidative stress responsive kinase 1)
- PABPC1 (poly(A) binding protein cytoplasmic 1)
- PBDC1 (polysaccharide biosynthesis domain containing 1)
- PCIF1 (phosphorylated CTD interacting factor 1)
- PET117 (PET117 cytochrome c oxidase chaperone)
- PFDN5 (prefoldin subunit 5)
- PPIL4 (peptidylprolyl isomerase like 4)
- PPP2R5E (protein phosphatase 2 regulatory subunit B'epsilon)
- PRPF38B (pre-mRNA processing factor 38B)
- RB1 (RB transcriptional corepressor 1)
- RBFOX2 (RNA binding fox-1 homolog 2)
- RILPL1 (Rab interacting lysosomal protein like 1)
- RNF114 (ring finger protein 114)
- RNF220 (ring finger protein 220)
- RNY3P2 (RNY3 pseudogene 2)
- RUFY1 (RUN and FYVE domain containing 1)
- SCAMP1 (secretory carrier membrane protein 1)
- SCG2 (secretogranin II)
- SMAD4 (SMAD family member 4)
- SMURF1 (SMAD specific E3 ubiquitin protein ligase 1)
- SNRNP27 (small nuclear ribonucleoprotein U4/U6.U5 subunit 27)
- STK26 (serine/threonine kinase 26)
- STX10 (syntaxin 10)
- SUGP1 (SURP and G-patch domain containing 1)
- SUPT20HL1 (SUPT20H like 1)
- TDP2 (tyrosyl-DNA phosphodiesterase 2)
- TFCP2 (transcription factor CP2)
- TMSB10 (thymosin beta 10)
- TRMT5 (tRNA methyltransferase 5)
- TSLIG3A (tRNA splicing ligase complex subunit 3A)
- TUBGCP2 (tubulin gamma complex component 2)
- TXLNG (taxilin gamma)
- UBE2L3 (ubiquitin conjugating enzyme E2 L3)
- UBFD1 (ubiquitin family domain containing 1)
- UBQLN2 (ubiquilin 2)
- UCHL3 (ubiquitin C-terminal hydrolase L3)
- WASL (WASP like actin nucleation promoting factor)
- WDFY1 (WD repeat and FYVE domain containing 1)
- WDR55 (WD repeat domain 55)
- YTHDF1 (YTH N6-methyladenosine RNA binding protein F1)
- YWHAG (tyrosine 3-monooxygenase/tryptophan 5-monooxygenase activation protein gamma)
- ZC3H7A (zinc finger CCCH-type containing 7A)
- ZC3HAV1L (ZC3HAV1 like)
- ZNF592 (zinc finger protein 592)
